Galloway-Mowat syndrome 8
Caenorhabditis elegans, Alliance of Genome Resources disease annotations

A Galloway-Mowat syndrome characterized by impaired psychomotor development, poor overall growth with microcephaly, and early-onset progressive nephrotic syndrome associated with focal segmental glomerulosclerosis on renal biopsy that has material basis in homozygous mutation in the NUP133 gene on chromosome 1q42.

Identifier: DOID:0061291
Synonyms: GAMOS8
Parent terms: is a autosomal recessive disease; is a Galloway-Mowat syndrome
Evidence codes: IEA electronic annotation

Associated genes (1):
- npp-15 (Nuclear pore complex protein 15): implicated via orthology, IEA based on NUP133 (Hsa)
